replication fork processing
Escherichia coli K-12, Gene Ontology annotations

The process in which a DNA replication fork that has stalled is restored to a functional state and replication is restarted. The stalling may be due to DNA damage, DNA secondary structure, bound proteins, dNTP shortage, or other causes.

Identifier: GO:0031297
Synonyms: collapsed replication fork processing; recovery from replication fork arrest; recovery from replication fork stalling
Parent terms: is a DNA-templated DNA replication maintenance of fidelity
Child terms with annotated genes: replication fork reversal (2)
Aspect: biological process
Evidence codes: EXP inferred from experiment; IDA direct assay; IMP mutant phenotype; NAS non-traceable author statement

Genes annotated directly (9):
- dnaG (DNA primase): involved in, NAS PMID:15749022; NAS PMID:29202195
- priA (primosomal protein N'): involved in, NAS PMID:29202195
- dnaT (primosomal protein DnaT): acts upstream of or within, IDA PMID:15749022 | involved in, NAS PMID:29202195
- dnaC (DNA replication protein DnaC): involved in, NAS PMID:15749022; NAS PMID:29202195
- uvrD (DNA helicase II): acts upstream of or within, EXP PMID:15375374; IMP PMID:15375374; EXP PMID:16135232; EXP PMID:17641684
- priC (primosomal replication protein N''): involved in, NAS PMID:15749022; NAS PMID:29202195
- dnaB (replicative DNA helicase): involved in, NAS PMID:15749022; NAS PMID:29202195
- rep (ATP-dependent DNA helicase Rep): involved in, NAS PMID:15749022
- priB (primosomal replication protein N): involved in, NAS PMID:29202195

Complexes and other annotated entities (6):
- Replication restart pre-primosome complex, priAB variant: involved in, NAS PMID:29202195
- Replication restart primosome complex, priC-rep variant: involved in, NAS PMID:15749022
- Replication restart primosome complex, priAC variant: involved in, NAS PMID:29202195
- Replication restart pre-primosome complex, priAC variant: involved in, NAS PMID:29202195
- Replication restart primosome complex, priAB variant: involved in, NAS PMID:29202195
- Replication restart pre-primosome complex priC-rep variant: involved in, NAS PMID:15749022

Further genes annotated to more specific terms (2):
- recG (ATP-dependent DNA helicase RecG)
- ruvC (crossover junction endodeoxyribonuclease RuvC)
